# MGP binding targets

Organism: Arabidopsis thaliana
Source: Plant Cistrome DAP-seq (O'Malley et al. 2016)
Assay: DAP-seq on PCR-amplified, unmethylated leaf genomic DNA
Peaks: 3771
Target rule: peak summit from 1,000 bp upstream to 200 bp downstream of the gene start

Genes with a peak near their start (1437):
UGT72B3, SULTR1;1, UGT76E12, AT5G25990, AT4G19670, AT1G47317, AT5G01250, AT1G70950, AT3G17720, AT1G31370, AT1G22882, AT1G69990, AT5G42232, CCD8, CIPK26, AT1G06840, PES2, SOB5, AT2G40120, AT1G57630, AT5G05130, AT5G41920, SIRANBP, AT5G60470, emb2739,
SLY1, AT5G46871, AT4G22305, CDC6, AT3G56200, RLP38, AT3G59350, AT1G18770, AT1G80570, WRKY19, AT4G33800, AT1G04880, AT2G01021, MIR419, AT2G32295, AT5G49580, RPL, EMB2754, AT4G37550, CYP89A2, AT5G23850, AT1G35290, AT4G40080, SIGA, AT5G16240,
ANT, PME5, PEP7, AT5G07160, AT1G11210, NCED9, VAT1, AT2G26780, AT5G48660, AT3G58800, AT3G11280, AT2G02103, MT2A, AT1G50060, AT5G12910, AT4G21460, MYB70, AT5G40847, MIR398a, AT5G01542, scpl38, AT1G06640, AT1G55680, AT5G18590, AT1G72720,
AT3G59150, AT1G60630, AT3G02468, AT4G31430, OEP6, AT1G22830, AT1G68185, AT3G25700, AT3G04320, AT1G67340, AT2G11462, AT5G47970, AT2G25530, AT5G02570, AT1G53560, HIK, CBF4, AT5G55670, PSD2, AT1G54520, emb2731, AT4G18422, AT5G58750, EC1.5, AT3G51220,
AT4G03120, SBE2.1, CHX12, AT5G01850, EXPA8, AT1G34350, AOP3, AT5G54930, EIL2, AT2G14510, AT1G71090, PTI1-4, FUS9, OASB, AT2G31560, PP2-A5, AT1G27930, AT4G33830, AT3G24860, AT2G22820, ZAP1, AT5G65305, AT1G30350, FLA17, RLP55,
KNAT7, CNGC13, AT5G52700, AT1G53345, AT3G02640, AT1G70750, AT1G44780, CEP3, RTFL17, AT1G71070, SOB3, AT2G41590, AT4G25845, AT2G01010, AT1G77790, CYP704A2, AT3G53830, HIT1, AT3G11285, AT5G54760, AMI1, EDR2, AT2G19300, MYB92, IDD2,
WNK10, NTL8, AT3G63003, WRKY4, AT5G55370, AT2G21780, AT5G03060, AT2G07213, MT3, AT4G15160, TLP8, AT5G63350, AT3G15830, AMS, AT2G17710, UBP18, AT4G29100, AT4G38660, AT4G31420, AT2G42640, AT4G09950, AT4G26400, AT4G11270, AT5G59960, AT5G52180,
AT1G67820, AT3G13000, AT1G44970, AT3G22970, MYB101, BAG7, AT3G14860, LCR7, AT5G27220, AT5G65040, AT1G07730, ATS3, EDA39, SAUR36, GC1, AT3G11395, AT1G44770, AT5G11650, AT5G44680, AT4G24204, AT5G66390, AT3G52561, TRM9, AT-HF, AT3G17460,
PEI1, AT1G73200, AT1G74929, AT1G47330, AT1G28740, AT3G41979, CYP91A2, AT4G36370, ASPGB1, NET4A, EXPA17, LSD1, AT3G27150, AT5G03220, AT5G55180, AT3G17150, AT1G13930, TO2, AT1G09220, AT3G06240, RLP7, AT1G70949, AT4G24110, AT3G45900, PP7,
AT3G02100, AT4G23432, AT2G20720, ABCG31, ENODL15, B160, AT1G15940, AT1G03100, AT4G31270, AT1G20310, AT3G48820, AT4G26940, DEG2, AT1G10310, PRA1.A3, PUM11, AT3G27809, AT2G44798, AT1G75460, DIS2, AT3G46810, APC2, AT4G28430, AT1G48170, Erv1,
SGB1, SIG2, AT3G04860, AT5G23610, AT4G21010, AT3G49550, AT3G26235, AT4G10260, NAGS1, U2.2, LEA18, AT2G43340, AT1G66475, HB18, AT3G44630, AT1G61770, TAS1B, HUA1, AT3G07090, SPA3, AT3G02645, SRF3, AT5G40340, CEN2, AT2G40620,
AT5G42530, DWA3, AT4G15390, AT5G55770, AT4G16550, PSD3, AT3G52285, AT1G08985, AT1G58007, RLP35, AT5G19070, AT4G19570, AT1G52990, MIR170, UNE11, NAC077, AT5G41050, IQD16, MPS1, AT2G04360, MSI3, ALDH2B4, AT2G31550, AT4G01180, AT1G52420,
WRKY36, OFP12, AMP1, AT5G27300, PAB7, AT1G58460, AT1G77580, AT3G58150, AT4G30880, WNK2, ISA1, AT1G48530, AT3G54730, TRM25, AT4G15620, AT2G22440, AT2G42955, AT1G10850, AT2G35155, AT1G28710, iqd2, NEK1, FAP1, AT3G59200, EMB140,
AT1G07485, AT5G06970, AT1G53340, AT4G36635, AT1G18773, AT2G26680, AT5G54780, AT5G55570, COI1, ERF3, AT1G48280, AT4G16260, AT1G25570, AT5G48960, AT3G63020, AT2G21520, AT2G17920, AT5G61412, GOS12, AT5G43390, AT4G08460, AT5G18220, AT5G48790, AT5G40690, AT1G65541,
AT5G03230, AT4G12170, AT4G02480, AT5G42010, AT2G46662, AT5G11475, JLO, POLGAMMA1, AT1G62000, AT4G39900, P58IPK, AT1G52615, AT2G41980, PAE1, AT5G14600, APD1, NHL3, AT2G40630, AT5G41730, AT2G06420, MES7, AT4G28260, AT3G54450, AT2G47560, AT1G70505,
MBD1, RPI2, GH9B13, FRU, MIR156g, AT4G12870, AT1G14910, AT2G38740, TIF3B1, ATG12A, AT2G45930, AT4G36970, AT5G36960, UGT76D1, SCL3, GA2, AT2G02835, VFB1, SK18, AT2G13450, AT3G05430, AT1G33900, PYL2, IQD27, SOFL1,
MIR416, AT2G19780, AGL104, NRPD4, AT5G67488, AT4G20250, TMT1, AT1G61930, AT4G12405, AT5G18770, AT4G12980, AT3G17140, AT4G37030, AT3G19100, EPS1, SUVH5, ACA8, TEM1, AT2G41730, TRM34, AT1G77885, RTE1, ARP5, AT1G44050, AT3G14140,
AT3G12915, AT5G19810, LHW, AT5G35460, IRT2, CRK15, ATAF1, AT3G27415, AT3G28216, AT5G63230, IPT1, AT1G65120, AT1G16080, AT1G51850, AT5G48657, SRF1, PLL1, AT5G16286, AT2G35580, AT5G46920, AT1G26590, AT1G02740, AT1G54355, CYP51G1, AT2G43550,
AT3G63006, LGT5, AAP6, PANK1, MYC2, AT3G15358, AT1G54720, AT2G25890, AT3G47800, AT4G26410, AT4G30250, AT2G35760, AT4G29240, SCPL19, CYP71B26, AT2G28320, AT1G60770, AT1G68568, AUL1, AT2G42110, AT5G49120, AT2G18780, ORA47, AT5G43066, ERF104,
AT3G55290, AT5G58090, PIL5, URO, TRM28, BAM1, AT1G12890, PUX1, AT3G45660, AT3G05425, AT1G52360, AT3G48210, AT1G19086, AT2G45850, AT4G11355, AT1G62680, ACA3, AT4G18230, PRAF1, AT5G21970, AT5G39250, NDL2, CARB, LNG2, AT4G14530,
AT5G04980, AT2G19940, SDP1-LIKE, SPR1, MYB66, FIB4, RPL12-C, AT1G03103, AT4G21910, PERK14, AT2G07521, AT2G22050, AT1G03457, AT3G46616, TCH4, SWEET6, PGL2, AT4G17420, RABA2c, FAO3, AT1G67520, RHS8, SCAB1, SMO2-1, CYP76G1,
AT2G35585, FIP2, PUM9, AT4G21745, AT2G29670, AT3G22350, AT5G57730, AT2G23690, CYS2, CRU3, TPR6, BSMT1, AAP8, CYP96A12, AT2G17442, AT5G20120, AT1G51355, HB-12, AT1G54410, MEE69, ABO3, CYP704B1, AT5G13620, AT4G10790, ATIM,
LEC2, AT1G76800, AT5G66860, AT3G20870, AT5G05180, AT2G31390, CRR4, AT5G02815, AT2G27800, AT4G09520, ARFA1D, AT2G05260, AT3G52660, AT2G30600, AT4G21970, NAC016, AT1G02890, VIP2, MYB96, AT2G24350, ERF15, AT2G48020, AT4G21020, AT3G50800, AT5G18920,
AT3G23633, AT4G14780, AT3G62010, AT5G09445, AT5G21080, AT2G08986, AT3G16510, AT1G74840, PME1, AT2G22802, RAB7A, RPL5B, AT2G41920, WRKY9, AT5G07580, AT1G64190, AT1G06830, AT5G67170, HOL2, AT4G04200, AT3G15070, AT2G43660, MYB48, DFO, AT4G32390,
AT5G22720, AT1G28750, AT3G22240, AT2G43760, AT2G33200, AT4G35030, PAP9, AT5G01150, AT1G56400, UTR1, AT2G17525, AT1G74330, NRPB3, MEE44, AT4G09110, AT2G37362, AT1G64628, AT4G14420, AT5G05640, GPAT2, CRK2, AT2G41475, AT3G47150, AT1G79190, HB53,
CHI, AT5G10340, NAC004, CPK29, AT5G64730, AT3G61920, GATL4, ULP1D, AT2G42365, SEOR1, AT3G51140, CYP81K2, AT2G16210, AT4G32175, XLG1, AT5G14590, AT5G21090, CTL2, AT1G03710, AT2G19146, AT2G31090, ACHT3, AT3G50880, MIR171c, AT1G21960,
AT5G57123, AT4G18690, PGSIP3, HGL1, RTFL13, AT2G33720, AT1G56145, FLA18, AT1G12870, AT2G22426, AT4G02370, AT2G01020, AT1G58110, NAC014, AT2G30230, SMO1-1, AT1G10657, AT4G17790, AT1G28140, NAC023, AT2G02026, AT5G58100, TBL10, AT1G77200, LOV1,
GID1A, AT3G48790, AT5G38378, AT3G59765, AT3G10260, BLH6, AT5G40540, AT2G23650, AT1G26970, AT3G10060, AT4G04630, NEK2, AT3G48200, POLGAMMA2, AT5G13360, AT1G26920, AT2G30560, AT5G54400, TAA1, AT4G32110, AT3G22410, RPS28, AT1G10000, AT3G29430, AT5G65445,
UGT71C1, PHB1, GAE6, INVH, TUB8, AT4G37190, AT1G71080, AT3G19900, AT2G18860, CYP71B4, SRP2, AT5G14470, MCCA, AT1G48540, HB6, AT1G64150, LST8-2, AT1G30755, AT1G60900, RAP2.10, AT3G53740, ABCG4, ABCA6, AT2G48080, AT3G61180,
ALN, PPR596, DOT3, AT1G73602, AT5G39895, GALS3, LRB3, AT2G05510, BGAL14, NADK3, AT5G56369, AT2G41890, AT5G05790, AT5G61260, AT3G14380, HCF153, AT2G16586, ZML2, AT5G25230, AT4G39360, AT3G57980, AT4G11300, AT3G29080, BLH8, HDG3,
AT5G05657, XEG113, AT5G05600, GRP3S, AT3G47010, AT1G07135, GPK1, AT1G77600, MIR167d, AT1G31875, MYB1, ERO2, PP5.2, AAE15, AT1G04570, AT1G54385, AT5G44600, AT3G51530, AT3G57770, AT4G16770, NET3A, NUDT12, CIPK13, AT4G25580, AT1G22810,
AT4G17800, AT3G07500, RLT2, AT4G31290, AT3G58430, AT5G15040, bZIP4, RNR1, LBD4, KCO2, IQD3, XYP2, CYP71B2, AT2G10440, NSN1, AT5G12000, AT1G79600, AT1G47885, AT2G22620, AT3G22060, GSTZ1, AT3G21570, AT3G15359, AT3G51540, ATL63,
AT2G04940, BAK1, AT4G36140, IAMT1, TPR1, PBE1, AT2G16530, AT2G14520, PP2-B8, AT1G51670, AHL19, PID2, GOX1, LHCB4.1, AT3G48960, AT5G44970, AT2G36360, AT3G05830, BT4, AT5G09500, SYP124, AT2G16520, AT4G14270, AT5G20180, AT4G13800,
AT3G50695, AT5G62830, NAC049, AT5G49100, EMB2083, bZIP1, AT5G11230, ATMYC1, AT2G32600, AT4G14260, AT2G33850, AT5G05795, BPC1, RbcX2, AT2G41090, AT4G13050, AT1G12030, ORP4B, VPS20.1, AT5G64550, CR4, AT4G18680, AT4G00165, AT2G03630, AT3G52070,
BAP1, AT4G28840, AT1G78730, LrgB, AT3G53235, NOI, AT5G41614, AT3G13800, AT5G35870, MBD12, AT5G04920, MYB21, RABH1e, AT2G41990, ATDUF1, CcdA, SLP2, AT3G01930, NF-YA7, AT5G16285, AT2G30740, CID12, FRO5, AT1G12660, AT5G11930,
AT1G71110, AT3G17130, CYP77B1, AT4G24275, AT3G24460, AT1G72340, FBA4, PHYB, XIJ, BAS1, AT1G48180, AT5G25170, LIP1, NTMC2T6.1, AT5G01225, ADR1, BZS1, AT5G18420, GA3OX2, PLPB, AT3G61170, AT4G13160, AT5G16980, AT1G20470, AT1G02770,
AT2G24440, AT5G09630, AT1G29030, AT2G35480, PPI1, AT3G30200, AT1G42440, NAC047, AT4G35500, UTR2, AT3G49340, AT3G05165, scpl36, AT2G38550, AT4G05470, AT2G42720, THI2.1, AT2G21380, NRT2.5, RLP57, FH8, AT1G64255, CYSC1, NAP, AT4G29310,
RLP11, AT2G04690, AT5G39471, AT5G49540, AT2G10970, ETO1, AT3G19630, WRKY11, GALS2, AT5G37740, AT1G36675, HK2, AT1G04684, AT4G10265, NF-YB3, AT4G08250, MYBC1, UBP17, SCRL10, AT1G75370, AT3G45940, NAD-ME1, AT1G49940, AT3G22968, AT1G20760,
AT5G05090, AT1G65830, PHYD, AT2G01220, AT4G03370, AT3G07055, DOGT1, AT3G61962, ATH1, RHA1B, STP12, AUG2, AT2G43990, AT5G61310, AT2G21160, UGT76E11, AT5G18900, AT4G15475, AT3G07570, AT1G14600, AGO1, AT5G01260, CRY2, CDG1, BPC2,
AT4G01170, CINV2, LCR48, MYB27, 5-FCL, BLH7, UGT74F2, BRU6, SAG29, AT3G45580, AT5G11910, PUP4, CLC-A, TRI, AGF1, AT1G69790, AT4G35670, AT4G31330, AT5G11360, AT2G19750, SUVR1, AT1G34470, AT1G62420, AT2G27228, LETM2,
AT3G57340, AT3G14060, AT1G49245, AT3G46890, ABCB15, MEE8, AT4G11690, CYP94B3, TIM44-1, AT5G53080, AT2G46308, RABE1b, AT5G53750, AT2G16594, EMB3129, AT2G22280, ARAD1, AT2G33280, AT5G48480, CYP78A7, AT2G43930, AT2G47250, AT3G17850, AT2G44830, AT4G17760,
AT1G19460, AT2G36170, AT2G11015, CRSH, BGLU47, AT1G31310, NDA2, AT2G19930, AT2G45990, AT2G37670, AT5G35735, AT3G57640, IDD1, AT3G07000, DNMT2, AT1G04330, AT5G41675, AT3G20966, TSF, AT2G28690, SUVH1, AT5G14890, PERK4, AT3G59170, AT1G11710,
AT1G44790, MIR404, PCR2, AT3G46668, AT2G34480, AT5G39120, AT5G36260, AT2G38544, AT5G24870, AT4G26483, AT2G29370, AT3G10090, AT5G43180, NUDT18, AT2G30766, CRS1, BGL2, AT3G54440, CAM1, GLTP2, CYP710A4, SEC, AT1G27190, AT2G30830, AT1G33870,
AT3G28220, AT3G22220, AT4G22750, ASL15, AT2G05270, AT5G06980, TAF12, LARP6a, AT3G27320, WOX13, PIP1;4, ABCC8, AT1G60680, AT5G03700, ATSDI1, AT2G05500, CYP72C1, ACR3, RSL2, CUC3, AT5G61670, MIR172d, AT3G15350, AT4G14730, CEV1,
AT2G36290, AT1G70020, LOG2, PIN1, BBX15, AT3G15410, AT5G64552, NRP1, AT2G32415, GATA20, AT2G28120, MES19, TET3, AT4G00070, ARLA1A, AT2G02840, TOM22-I, AT5G60370, AT1G80870, CH1, RAE1, KLCR3, AT5G52880, AT1G16170, AT1G29040,
AT2G01023, AT5G27650, AT1G03810, OZF2, PI4K GAMMA 7, AT5G37530, GAUT13, ERF10, AT2G33260, AT4G11350, AT3G48440, EBP, AT1G22040, SGR5, NF-YA2, UMAMIT6, OZF1, AT1G14450, AT2G39920, RLK4, AT1G55205, AT3G06270, AT1G77400, FAD8, AT3G16350,
AT5G45700, AT4G27980, MIR169f, VTE5, AT1G77890, INT4, NTL9, AT3G05640, PMEPCRA, AT5G51812, AT3G25960, AT3G04130, E12A11, UGT85A5, AT5G25070, AT5G49448, P4H5, EXO70F1, AT3G04250, BRI1, GSTU16, AT1G18950, AT5G57625, AT2G35170, OBP1,
CYP94D1, AT3G07450, sks17, AT2G43540, BBX27, AT5G52850, AT3G52060, TRM13, AT2G24880, GBF1, AT5G35560, RPL3P, AT5G24640, DMS3, ERL2, NAC038, AT5G12930, AT4G32610, GLR2.7, LOX5, AT5G44820, AT3G07750, DPL1, AT2G01210, AT3G11760,
AT4G15545, ASP2, CER3, AT4G16610, AT2G39950, AIL7, AT4G14310, AT2G12905, AT5G23490, AT5G59330, AT4G23770, GID1B, VAG2, AT5G18910, ADF10, AT2G19660, AT1G34570, AT4G29103, AT1G07990, AT5G64150, CRU2, NAC075, AT5G08520, AT5G49215, AT5G14360,
AT1G77145, RBL7, AT3G59940, PME2, AT1G51120, AT3G27480, NADP-ME1, AK-HSDH II, MKK4, MYB59, RIE1, AT3G17890, AT2G24950, AT4G36600, AT3G44400, AT4G32920, HAM2, DMT2, AT4G13970, AT2G47500, AT2G26440, MGT4, AT1G30200, AT4G22310, SFR2,
AT2G36295, cwINV6, AT4G08990, CHX18, AT5G49470, FEY, AT4G11310, AT1G33110, AT1G16180, FLS5, AT3G20360, XF1, SEN1, XRCC2, AT2G35470, OMR1, ATG18G, NFU4, AT4G37240, AT3G21690, AT3G27845, AT1G13608, AT1G28100, AT1G21864, SPPL5,
SLAH2, AT2G23700, GUS2, AT2G44600, HTA13, AT1G56230, AT1G29270, AT1G54420, AT1G32375, AT4G29090, ACYB-2, AT1G09440, UPM1, AT1G17744, AT1G76940, AT1G02750, MSRB5, AT1G68330, AT5G07040, AT5G01740, ATG18H, MYBR1, RTFL16, AT1G16310, OCT4,
AT4G20095, GAPCP-1, HDK, AT2G31740, AT4G14315, CSLB01, AT3G51720, AT1G76280, AT4G13170, NAKR2, AT3G59340, RLK, AT5G11370, AT2G37050, HVA22A, AT5G38030, CLE42, AT1G21800, TPR12, AT3G29070, EPR1, ER, AT2G28790, AT5G49110, AT5G57210,
bZIP58, AT1G47780, AT1G57590, RTNLB3, AT4G35980, AT2G13720, PIL2, AT1G53380, Phox2, AT1G12460, AT3G08680, ITPK4, MAP70-5, AT5G28830, RTFL4, AT4G31830, MYB36, ALPHA-SNAP2, AAE12, AT5G51340, AT1G30680, AT1G66940, PKS4, AT5G20170, AT1G17147,
ATSBT5.2, LCR53, Hop3, IAR4, KICP-02, AT5G65340, AT4G12450, AT1G77800, AT1G12070, ABCB11, AT3G26750, AT3G14067, 3xHMG-box2, AT1G05562, ZIFL1, EXO70H2, AT1G77660, AT4G17430, HAOX1, SK13, AT5G16235, AT1G52560, AT2G44060, AT3G03460, FRO8,
PPa1, LAS1, AT4G00895, AOX1C, AT1G72125, AT1G52618, PIF4, AT1G45243, AT3G14390, AT4G13220, AT4G33145, CIPK15, RABH1d, AT1G33590, AT1G13230, AT4G01580, AT5G10580, GXMT1, AT5G41180, AT4G00585, AT2G24617, AT1G77520, UGT73C6, AT5G61280, RS2Z33,
AT5G28150, AT1G65900, NFU2, AT1G24440, SINAT2, AT5G18760, ST2A, SLD1, AT5G05120, NAT12, AT4G14360, AT3G47020, RLP34, AT4G25040, TON1A, AGT2, AT5G48310, AT4G00893, AT5G15581, AT1G59690, DBE1, AT2G46550, VSP2, RPT2, AT5G66910,
CHR4, MYB56, GA3OX1, SAMDC, AT1G17030, AT2G45500, AT5G40140, AT5G57785, CRK3, PAO1, AT1G31319, AT5G17795

Family: C2H2
Product: C2H2 and C2HC zinc fingers superfamily protein
GEO sample: GSM1925246
